# AUCGUAC

Organism: Mus musculus
Source: miEAA, miRBase Seed family mature

microRNAs (1):
- mmu-miR-487b-3p
